Organism: Homo sapiens
Source: ChEA3, Enrichr query co-occurrence library
Content: the 300 genes that most often appear with the factor in gene lists submitted for enrichment analysis

Co-occurring genes (299):
KLF1, TAL1, GATA2, GFI1B, NFE2, MYC, FOS, EGR1, MYB, ALAS2, ANK1, HEMGN, SPI1, RHAG, JUN, SLC4A1, ITGA2B, BLVRB, RUNX1, CA2, STAT3, CA1, DLEC1, CPA4, SNCA,
HECA, KEL, TFRC, FOXO3, PLPPR3, BHLHE40, XK, KLF4, GATA3, GMPR, RGS18, STAT1, HNF4A, PPARG, AURKB, SLC38A5, TENT5C, ITGB3, SPTA1, E2F1, CEBPA, EPOR, IKZF1, GYPA, CEBPB,
JUNB, IRF1, ESR1, STAT5A, AQP1, HMBS, E2F2, SLC40A1, LCN2, PLEK, PBX1, CTSE, SMAD3, MPO, PDZK1IP1, NCOA3, TINAGL1, SELENBP1, MFSD2B, IRF8, LYL1, ZBTB16, PRKAR2B, GYPC, EFNA2,
LMO2, CD36, BCL2L1, CSF2RB, ETS1, AKR1B1, TP53, LMNA, TOP2A, RRM2, TCF7L1, ATF3, THBS1, KIT, EZH2, FECH, CDKN1A, TGM2, MEF2C, NR5A1, CXCL10, CCND1, BIRC5, RUNX2, NFE2L2,
CCNB1, PRDM1, MYCN, LEF1, ERMAP, PRDX2, CDK1, ICAM4, EP300, WT1, KCNH4, PF4, CPOX, VDR, SLC14A1, LONP1, MYBL2, CREB1, SPTB, NFKB1, BRCA1, KIF20B, PTP4A3, HOOK1, F2R,
RELA, ALOX5AP, TFR2, NR3C1, APOE, TRIM10, HNF1A, HIF1A, GADD45A, ADD2, DMTN, SELENOP, SLC25A37, SOAT2, SOX6, LGALS3, ERG, FOXM1, MEIS1, MAX, IL1B, FOXO1, TNS1, CCND3, FHL2,
RHD, FGFR1, FLI1, CAVIN2, TMOD1, CLU, MYL4, DUSP12, S100A9, BTK, SOX9, BCL6, ELANE, TK1, CD9, NFIA, AHR, CEBPD, BCL3, TESC, MAFB, RARA, IL33R, LGALS1, SRF,
LRIG1, MECOM, S100A8, TRIM58, FCER1A, IRF7, MMP9, LTF, RB1, MKI67, UBE2C, HBD, LGALS13, VWF, YY1, GATD3, EPB42, HSPB1, SOX2, MEF2A, ALDH1A1, PTGS1, GP1BA, RXRA, DDR2,
E2F4, CCND2, GPX1, FAM117A, IRF4, MXI1, JUND, EGR2, EBF1, NOTCH1, AURKA, TIMP3, MITF, GP9, KLF2, PLEK2, SP1, REL, CXXC1, PLK1, KLF5, MT2A, F13A1, RBM38, TMCC2,
CCNE1, PKN1, TCF7L2, CXCR4, STOM, CDC20, FYB1, CCNA2, ID2, MS4A3, SLC39A8, DDIT3, FOXA1, TSPAN32, UROD, FZR1, HSP90AA1, ACKR1, PAX5, SLC2A1, S100A6, MGST3, TIMP1, RSAD2, POU5F1,
FOSL1, BCL2, TPM1, STAT5B, FERMT3, GRAP2, STAT4, TUBA4A, RGS10, RGCC, FANCA, SELL, S100A4, PRTN3, PDPK1, CST7, UBE2L6, TSPAN33, CD69, TXNIP, GATA4, AHSP, GLRX5, SMAD4, PPP1R15A,
GPR146, MGLL, CTSG, EPAS1, ALAD, SPARC, TUBB1, CITED4, CCNB2, CTNNB1, FOXP3, TGFBI, ETS2, TGFB1, BPGM, SREBF1, PBK, NR4A1, ZEB2, NR4A2, SMARCA4, GATA6, CSF1R, NFIX

Transcription factor: GATA1 (GATA binding protein 1)
